# carpus cartilage condensation

Organism: Mus musculus
Source: Alliance of Genome Resources curated wild-type expression
Aspect: anatomical structure

Genes expressed here (8):
- Gas2 (growth arrest specific 2): (TS22, RNA in situ) PMID:10049561
- Hoxa13 (homeobox A13): (TS22, knock-in reporter) PMID:20034107
- Hoxd13 (homeobox D13): (TS22, RNA in situ) PMID:24161848
- Hoxd9 (homeobox D9): (TS22, RNA in situ) PMID:2569970
- Myb (Myb proto-oncogene, transcription factor): (TS22, immunohistochemistry) PMID:25845979
- Pcna (proliferating cell nuclear antigen): (TS22, immunohistochemistry) PMID:25845979
- Wnt5a (WNT family member 5A): (TS22, RNA in situ) PMID:24161848
- Wnt5b (WNT family member 5B): (TS22, RNA in situ) PMID:24161848

Identifier: EMAPA:18102
Parent terms: is a hand cartilage condensation; part of hand mesenchyme
